Organism: Homo sapiens
Source: Enrichr library Jensen COMPARTMENTS
Set type: proteins located in a subcellular compartment
Resource: http://compartments.jensenlab.org/

Genes (70):
ARF4 ARL3 ARTN ASAP1 AVPR2 BACE2 CLDN16 CPXM2 CYS1 EGLN3 EXOC3 EXOC4 EXOC5 FLNA FLOT2 GGA1 GIPC1 GZMM HAVCR1 HSD17B1 IFT20 IFT88 INVS KIF17 MCOLN1
MN1 NDUFB9 NEK8 NEK9 NFIC NKX6-1 NKX6-2 NPHP1 NPHP4 OFD1 OPTN PKD1 PKD1L1 PKD1L2 PKD2 PKD2L1 PKD2L2 PKHD1 PLAT PRKD1 PRKD3 PTPRD PTPRG RAB8A RABEP1
RGS7 RHO SACS SHPK STAM TMEM67 TRPA1 TRPC1 TRPC4 TRPM4 TRPM7 TRPV1 TRPV2 TRPV4 TSC2 TTL WNK4 WWTR1 XYLT2 ZNF423

Gene list: Polycystin complex
